# Satyr ear

Organism: Homo sapiens
Source: Human Phenotype Ontology gene annotations

Sharp pointed superior portion of the ear, with variable overfolding of the helix.

Genes with this phenotype in their diseases (2):
- PCGF2 (polycomb group ring finger 2): turnpenny-fry syndrome (OMIM:618371, 11/13)
- SALL1 (spalt like transcription factor 1): Townes-Brocks syndrome 1 (OMIM:107480)

Identifier: HP:0030676
Synonyms: Devil ear
Parent terms: is a Abnormal pinna morphology
